Organism: Homo sapiens
Source: MSigDB 2026.2.Hs, GO biological process

Members (38):
ABT1 RPL37 FTSJ3 EXOSC1 LAS1L EXOSC3 PELP1 EXOSC7 RPS21 URB1 NOL9 SENP3 RRP9 POP1 WDR18 RCL1 WDR12 EXOSC8 ERI3 NOP14 RRS1 BOP1 PES1 UTP20 EXOSC9
FCF1 NSA2 RPF1 ERI1 TEX10 EXOSC10 RRP15 EXOSC2 MDN1 KRI1 RPP40 NOP9 ERI2

Set: GOBP_MATURATION_OF_5_8S_RRNA_FROM_TRICISTRONIC_RRNA_TRANSCRIPT_SSU_RRNA_5_8S_RRNA_LSU_RRNA
maturation of 5.8S rRNA from tricistronic rRNA transcript (SSU-rRNA, 5.8S rRNA, LSU-rRNA)
Exact source: GO:0000466
